Gene set: PMC6044369-oncotarget-09-29162-s002.xlsx-TableS5A MYC Target functions-Unnamed 5 MYC
Species: Homo sapiens
Database: Enrichr library Rummagene transcription factors
Study: PMC6044369
Set type: gene sets mined from supplementary tables of open-access papers
Resource: https://rummagene.com/

Genes (16):
- NBR1 (NBR1 autophagy cargo receptor)
- RAB1A (RAB1A, member RAS oncogene family)
- GABARAP (GABA type A receptor-associated protein)
- SQSTM1 (sequestosome 1)
- USP4 (ubiquitin specific peptidase 4)
- RABGEF1 (RAB guanine nucleotide exchange factor 1)
- STX7 (syntaxin 7)
- RAB3A (RAB3A, member RAS oncogene family)
- ATP6V1D (ATPase H+ transporting V1 subunit D)
- GNS (glucosamine (N-acetyl)-6-sulfatase)
- CD164 (CD164 molecule)
- ASAH1 (N-acylsphingosine amidohydrolase 1)
- LAMP1 (lysosome associated membrane protein 1)
- RAB11A (RAB11A, member RAS oncogene family)
- GOLPH3 (golgi phosphoprotein 3)
- RAB8A (RAB8A, member RAS oncogene family)
